microRNA set: negative regulation of epidermal cell differentiation
Species: Homo sapiens
Database: miEAA, miRPathDB GO Biological process mature

microRNAs (4):
- hsa-miR-6800-5p
- hsa-miR-2277-3p
- hsa-miR-203a-3p
- hsa-miR-9-3p
